# negative regulation of gap junction assembly (GO:1903597)

Organism: Homo sapiens
Source: miEAA, GO Annotations indirect mature

microRNAs (7):
- hsa-miR-106a-5p
- hsa-miR-204-5p
- hsa-miR-21-5p
- hsa-miR-24-3p
- hsa-miR-335-5p
- hsa-miR-877-3p
- hsa-miR-887-3p
